Organism: Homo sapiens
Source: Enrichr library PFOCR Pathways 2023
Set type: genes read from a pathway figure of a published paper
Resource: https://pfocr.wikipathways.org/

Genes (9):
ACO2, CIT, ENO2, MAEL, MAL, MDH1, PFKL, PGM1, TPI1

Gene set: PMC7149230 F5
Study: PMC7149230
